Organism: Caenorhabditis elegans
Source: WormBase anatomy annotations

Genes expressed here (1):
- dig-1 (Mesocentin): WBPaper00028377

Structure: SM3L.aap
post-embryonic cell of pedigree SM3L.aap
Identifier: WBbt:0007339
Parent terms: is a post-embryonic cell
